Organism: Mus musculus
Source: Mouse Genome Informatics, Mammalian Phenotype annotations of single-gene genotypes

Genes whose perturbation gives this phenotype (4):
- Mir146 (microRNA 146): Mir146<tm1.1Bal>/Mir146<tm1.1Bal> PMID:21576471
- Fbxo4 (F-box protein 4): Fbxo4<tm1.1Jadi>/Fbxo4<+> PMID:21911473; Fbxo4<tm1.1Jadi>/Fbxo4<tm1.1Jadi> PMID:21911473
- Fdxr (ferredoxin reductase): Fdxr<tm1Xch>/Fdxr<+> PMID:28747430
- Nfe2 (nuclear factor, erythroid derived 2): Nfe2<tm1.1Hlpa>/? PMID:30755419

Phenotype: increased myeloid sarcoma incidence
higher than normal incidence of a malignant tumor of immature myeloid cells, often associated with or preceeding granulocytic leukemia
Identifier: MP:0009439
Parent terms: is a increased hemolymphoid system tumor incidence; is a increased odontosarcoma incidence
